Organism: Homo sapiens
Source: Human Phenotype Ontology gene annotations

Genes with this phenotype in their diseases (190):
- ADGRG6: lethal congenital contracture syndrome 9 (OMIM:616503, 1/4)
- AGPAT2: congenital generalized lipodystrophy type 1 (OMIM:608594)
- ALDH18A1: Autosomal dominant cutis laxa (ORPHA:90348, occasional); cutis laxa, autosomal dominant 3 (OMIM:616603, 8/8)
- ALG12: ALG12-congenital disorder of glycosylation (OMIM:607143, 1/1)
- ANKRD11: KBG syndrome (OMIM:148050, 7/7); KBG syndrome (ORPHA:2332, frequent); 16q24.3 microdeletion syndrome (ORPHA:261250, occasional)
- ANKRD17: Chopra-Amiel-Gordon syndrome (OMIM:619504, 10/24)
- AP1S2: X-linked intellectual disability-hypotonia-facial dysmorphism-aggressive behavior syndrome (ORPHA:85329, very frequent)
- ARX: Partington syndrome (ORPHA:94083, very frequent); Partington syndrome (OMIM:309510)
- ATP6V1A: autosomal recessive cutis laxa type 2D (OMIM:617403, 2/3)
- ATP6V1E1: autosomal recessive cutis laxa type 2C (OMIM:617402, 4/4)
- B9D1: Joubert syndrome 27 (OMIM:617120, 1/2)
- BMP1: osteogenesis imperfecta type 13 (OMIM:614856, 1/2)
- BPTF: 17q24.2 microdeletion syndrome (ORPHA:529962, frequent)
- BRAF: Noonan syndrome with multiple lentigines (ORPHA:500, occasional); Noonan syndrome (ORPHA:648, very frequent); Noonan syndrome 1 (OMIM:163950)
- BRPF1: Distal deletion 3p syndrome (ORPHA:1620, occasional)
- BSCL2: congenital generalized lipodystrophy type 2 (OMIM:269700)
- BSND: Bartter syndrome type 4 (ORPHA:89938, very rare)
- BUB1: Mosaic variegated aneuploidy syndrome (ORPHA:1052, frequent)
- BUB1B: Mosaic variegated aneuploidy syndrome (ORPHA:1052, frequent)
- BUB3: Mosaic variegated aneuploidy syndrome (ORPHA:1052, frequent)
- BUD13: achalasia-progeroid syndrome (OMIM:621123, 5/5)
- CAV1: partial lipodystrophy, congenital cataracts, and neurodegeneration syndrome (OMIM:606721, 2/2)
- CBL: CBL-related disorder (OMIM:613563, 1/3); Noonan syndrome (ORPHA:648, very frequent)
- CCDC8: 3M syndrome (ORPHA:2616, very frequent); 3M syndrome 3 (OMIM:614205, 4/6)
- CDC6: Meier-Gorlin syndrome 5 (OMIM:613805, 1/1)
- CDK10: Al Kaissi syndrome (OMIM:617694, 4/9)
- CDKN1C: Silver-Russell syndrome due to a point mutation (ORPHA:397590, very frequent)
- CEP57 (centrosomal protein 57): Mosaic variegated aneuploidy syndrome (ORPHA:1052, frequent); mosaic variegated aneuploidy syndrome 2 (OMIM:614114, 1/1)
- CLCNKA: Bartter syndrome type 4 (ORPHA:89938, very rare)
- CLCNKB: Bartter syndrome type 4 (ORPHA:89938, very rare)
- COL1A1 (collagen type I alpha 1 chain): osteogenesis imperfecta type 3 (OMIM:259420)
- COL1A2: osteogenesis imperfecta type 3 (OMIM:259420)
- CTCF: CTCF-related neurodevelopmental disorder (OMIM:615502, 1/46)
- CUL7: 3M syndrome (ORPHA:2616, very frequent); 3M syndrome 1 (OMIM:273750, 4/5)
- DCAF17: Woodhouse-Sakati syndrome (ORPHA:3464, occasional); Woodhouse-Sakati syndrome (OMIM:241080, occasional)
- DHRS3: craniosynostosis-scoliosis syndrome (OMIM:621499, 2/2)
- DONSON: Meier-Gorlin syndrome 10 (OMIM:621528, 1/1)
- EBF3: hypotonia, ataxia, and delayed development syndrome (OMIM:617330, 2/3); Distal deletion 10q syndrome (ORPHA:96148, very rare)
- ELFN1: Dursun-Ozgul neurodevelopmental syndrome (OMIM:621344, 1/1)
- ELN: Autosomal dominant cutis laxa (ORPHA:90348, occasional)
- EMC10: neurodevelopmental disorder with dysmorphic facies and variable seizures (OMIM:619264, 2/2)
- EPG5: Vici syndrome (OMIM:242840, 1/27)
- ERCC6: Cockayne syndrome type 2 (OMIM:133540, 3/3)
- ERI1: Hoxha-Aliu syndrome (OMIM:620662, 1/1)
- ESAM: neurodevelopmental disorder with intracranial hemorrhage, seizures, and spasticity (OMIM:620371, 2/2)
- FANCC: Fanconi anemia complementation group C (OMIM:227645, 1/1)
- FANCI: Fanconi anemia complementation group I (OMIM:609053, 3/3)
- FBLN5: Autosomal dominant cutis laxa (ORPHA:90348, occasional)
- FBN1: progeroid and marfanoid aspect-lipodystrophy syndrome (OMIM:616914, 1/1)
- FBXO11: intellectual developmental disorder with dysmorphic facies and behavioral abnormalities (OMIM:618089, 1/20)
- FBXO22: Tayoun-Maawali syndrome (OMIM:621184, 4/13)
- FILIP1: neuromuscular disorder, congenital, with dysmorphic facies (OMIM:620775, 1/5)
- FKBP10: osteogenesis imperfecta type 11 (OMIM:610968); Bruck syndrome (ORPHA:2771, frequent)
- FLCN (folliculin): Potocki-Lupski syndrome (OMIM:610883)
- FLNA: Melnick-Needles syndrome (OMIM:309350, 1/1)
- FOCAD: liver disease, severe congenital (OMIM:619991, 1/14)
- FRA10AC1: neurodevelopmental disorder with growth retardation, dysmorphic facies, and corpus callosum abnormalities (OMIM:620113, 2/5)
- GBA1 (glucosylceramidase beta 1): Gaucher disease perinatal lethal (OMIM:608013)
- GeneID:105259599: Silver-Russell Syndrome 1 (OMIM:180860)
- GJA5: chromosome 1q21.1 deletion syndrome (OMIM:612474, 1/21)
- GJA8 (gap junction protein alpha 8): chromosome 1q21.1 deletion syndrome (OMIM:612474, 1/21)
- GMPPA: alacrima, achalasia, and impaired intellectual development syndrome (OMIM:615510, 2/2)
- GRB10: Silver-Russell syndrome due to maternal uniparental disomy of chromosome 7 (ORPHA:96182, frequent)
- H19: Silver-Russell syndrome due to an imprinting defect of 11p15 (ORPHA:231140, very frequent); Silver-Russell syndrome due to 11p15 microduplication (ORPHA:231144, frequent)
- H4C5: Tessadori-Van Haaften neurodevelopmental syndrome 3 (OMIM:619950, 1/17)
- HERC1: macrocephaly, dysmorphic facies, and psychomotor retardation (OMIM:617011, 2/2); Megalencephaly-severe kyphoscoliosis-overgrowth syndrome (ORPHA:457359, occasional)
- HMGA2 (high mobility group AT-hook 2): Silver-Russell syndrome due to a point mutation (ORPHA:397590, very frequent); Silver-Russell syndrome 5 (OMIM:618908, 3/3); 12q14 microdeletion syndrome (ORPHA:94063, occasional)
- HS6ST2: Paganini-Miozzo syndrome (OMIM:301025, 2/2)
- HUWE1: intellectual developmental disorder, X-linked, syndromic, Turner type (OMIM:309590)
- IFITM5: osteogenesis imperfecta type 5 (OMIM:610967, 10/17)
- IGF1R: growth delay due to insulin-like growth factor I resistance (OMIM:270450)
- IGF2 (insulin like growth factor 2): Silver-Russell syndrome due to an imprinting defect of 11p15 (ORPHA:231140, very frequent); Silver-Russell syndrome due to 11p15 microduplication (ORPHA:231144, frequent); Silver-Russell syndrome 3 (OMIM:616489, 3/4); 2 more
- INTS11: neurodevelopmental disorder with motor and language delay, ocular defects, and brain abnormalities (OMIM:620428, 2/2)
- JAG1 (jagged canonical Notch ligand 1): Alagille syndrome due to a JAG1 point mutation (OMIM:118450, 1/1)
- JARID2: developmental delay with variable intellectual disability and dysmorphic facies (OMIM:620098, 2/16)
- KAT6A: autosomal dominant intellectual disability-craniofacial anomalies-cardiac defects syndrome (OMIM:616268, 4/5)
- KCNJ1: Bartter disease type 2 (OMIM:241200)
- KCNJ2: Andersen-Tawil syndrome (OMIM:170390); Andersen-Tawil syndrome (ORPHA:37553, occasional)
- KCNJ5 (potassium inwardly rectifying channel subfamily J member 5): Andersen-Tawil syndrome (ORPHA:37553, occasional)
- KDM6B: neurodevelopmental disorder with coarse facies and mild distal skeletal abnormalities (OMIM:618505, 1/1)
- KRAS: Noonan syndrome (ORPHA:648, very frequent)
- LARP7: Alazami syndrome (ORPHA:319671, frequent); microcephalic primordial dwarfism, Alazami type (OMIM:615071, 9/9)
- LEMD2: Marbach-Rustad progeroid syndrome (OMIM:619322, 1/2)
- LEMD3: 12q14 microdeletion syndrome (ORPHA:94063, occasional)
- LZTR1: Noonan syndrome (ORPHA:648, very frequent)
- MAFB: Multicentric carpo-tarsal osteolysis with or without nephropathy (ORPHA:2774, very frequent); multicentric carpo-tarsal osteolysis with or without nephropathy (OMIM:166300, 1/1)
- MAP2K1: Noonan syndrome 1 (OMIM:163950)
- MAU2: Cornelia de Lange syndrome 7 (OMIM:621570, 8/17)
- MCTP2: Distal deletion 15q syndrome (ORPHA:1596, frequent)
- MED12: blepharophimosis - intellectual disability syndrome, MKB type (OMIM:300895, 5/5); Blepharophimosis-intellectual disability syndrome, MKB type (ORPHA:293707, frequent)
- MED12L: Nizon-Isidor syndrome (OMIM:618872, 1/7)
- MED13L: Developmental delay-facial dysmorphism syndrome due to MED13L deficiency (ORPHA:369891, occasional); cardiac anomalies - developmental delay - facial dysmorphism syndrome (OMIM:616789)
- MED16: Guillouet-Gordon syndrome (OMIM:621220, 1/1)
- MRAS: Noonan syndrome (ORPHA:648, very frequent)
- MSL2: Karayol-Borroto-Haghshenas neurodevelopmental syndrome (OMIM:620985, 1/25)
- MTX2: mandibuloacral dysplasia progeroid syndrome (OMIM:619127, 1/7)
- MVK: mevalonic aciduria (OMIM:610377, 2/3); Mevalonic aciduria (ORPHA:29, very frequent)
- MYCN: Feingold syndrome type 1 (OMIM:164280)
- MYH3: distal arthrogryposis type 2B3 (OMIM:618436)
- MYOD1: myopathy, congenital, with diaphragmatic defects, respiratory insufficiency, and dysmorphic facies (OMIM:618975, 2/2)
- NALCN: hypotonia, infantile, with psychomotor retardation and characteristic facies 1 (OMIM:615419)
- NECTIN1: cleft lip/palate-ectodermal dysplasia syndrome (OMIM:225060)
- NFIX: Marshall-Smith syndrome (OMIM:602535, 1/2)
- NONO: Macrocephaly-intellectual disability-left ventricular non compaction syndrome (ORPHA:466791, occasional)
- NOTCH2 (notch receptor 2): Alagille syndrome due to a NOTCH2 point mutation (OMIM:610205)
- NRAS: Noonan syndrome (ORPHA:648, very frequent)
- NSD1 (nuclear receptor binding SET domain protein 1): Sotos syndrome (OMIM:117550, 2/3)
- OBSL1: 3M syndrome (ORPHA:2616, very frequent); 3M syndrome 2 (OMIM:612921, 9/10)
- ORC6 (origin recognition complex subunit 6): Meier-Gorlin syndrome 3 (OMIM:613803)
- PAPPA2: Short stature, Dauber-Argente type (OMIM:619489, 2/2)
- PAX7: myopathy, congenital, progressive, with scoliosis (OMIM:618578, 2/5)
- PEX1: peroxisome biogenesis disorder 1A (Zellweger) (OMIM:214100, 1/1)
- PEX13: peroxisome biogenesis disorder 11A (Zellweger) (OMIM:614883)
- PEX14: peroxisome biogenesis disorder 13A (Zellweger) (OMIM:614887, 1/1)
- PEX19: peroxisome biogenesis disorder 12A (Zellweger) (OMIM:614886, 1/1)
- PIEZO2: Arthrogryposis-oculomotor limitation-electroretinal anomalies syndrome (ORPHA:1154, frequent); arthrogryposis- oculomotor limitation-electroretinal anomalies syndrome (OMIM:108145)
- PIK3R1: SHORT syndrome (OMIM:269880, 8/8); SHORT syndrome (ORPHA:3163, occasional)
- PLAG1: Silver-Russell syndrome due to a point mutation (ORPHA:397590, very frequent); silver-russell syndrome 4 (OMIM:618907, 5/5)
- PLOD2: Bruck syndrome (ORPHA:2771, frequent)
- POC1A: short stature-onychodysplasia-facial dysmorphism-hypotrichosis syndrome (OMIM:614813, 5/5)
- POLR3A: Wiedemann-Rautenstrauch syndrome (OMIM:264090, 3/3); Wiedemann-Rautenstrauch syndrome (ORPHA:3455, very frequent)
- PPFIA3: PPFIA3-related neurodevelopmental disorder (OMIM:621122, 1/1)
- PPIB (peptidylprolyl isomerase B): osteogenesis imperfecta type 9 (OMIM:259440, 1/1)
- PPP2R5D: Houge-Janssens syndrome type 1 (ORPHA:457279, occasional)
- PQBP1: X-linked intellectual disability, Golabi-Ito-Hall type (ORPHA:93947, very frequent); Renpenning syndrome (OMIM:309500)
- PRKG2: spondylometaphyseal dysplasia, pagnamenta type (OMIM:619638, 1/3); acromesomelic dysplasia 4 (OMIM:619636, 1/2)
- PRPS1: phosphoribosylpyrophosphate synthetase superactivity (OMIM:300661, 1/1)
- PSMD12: 17q24.2 microdeletion syndrome (ORPHA:529962, frequent)
- PTBP1 (polypyrimidine tract binding protein 1): STAD syndrome (OMIM:621495, 1/26)
- PTF1A: Permanent neonatal diabetes mellitus-pancreatic and cerebellar agenesis syndrome (ORPHA:65288, very frequent); permanent neonatal diabetes mellitus-pancreatic and cerebellar agenesis syndrome (OMIM:609069)
- PTPN11 (protein tyrosine phosphatase non-receptor type 11): LEOPARD syndrome 1 (OMIM:151100); Noonan syndrome with multiple lentigines (ORPHA:500, occasional); Noonan syndrome (ORPHA:648, very frequent); 1 more
- PUS7: intellectual developmental disorder with abnormal behavior, microcephaly, and short stature (OMIM:618342, 1/3)
- PYCR1: PYCR1-related de Barsy syndrome (OMIM:614438); autosomal recessive cutis laxa type 2B (OMIM:612940, 6/10)
- PYCR2: PYCR2-related microcephaly-progressive leukoencephalopathy (ORPHA:481152, occasional); leukodystrophy, hypomyelinating, 10 (OMIM:616420)
- RAF1 (Raf-1 proto-oncogene, serine/threonine kinase): Noonan syndrome with multiple lentigines (ORPHA:500, occasional); Noonan syndrome (ORPHA:648, very frequent)
- RAI1: PMP22-RAI1 contiguous gene duplication syndrome (ORPHA:477817, occasional); 17p11.2 microduplication syndrome (ORPHA:1713, frequent); Potocki-Lupski syndrome (OMIM:610883)
- RAP1GDS1: Alfadhel syndrome (OMIM:620655, 2/2)
- RASA2: Noonan syndrome (ORPHA:648, very frequent)
- RERE: neurodevelopmental disorder with or without anomalies of the brain, eye, or heart (OMIM:616975, 1/10)
- RIT1: Noonan syndrome (ORPHA:648, very frequent)
- RNU4-2: neurodevelopmental disorder with hypotonia, brain anomalies, distinctive facies, and absent language (OMIM:620851, 8/51)
- RPL17: Diamond-Blackfan anemia 22 (OMIM:621262, 1/1)
- RRAS: Noonan syndrome (ORPHA:648, very frequent)
- RRAS2: Noonan syndrome (ORPHA:648, very frequent)
- SCARF2: Van den Ende-Gupta syndrome (ORPHA:2460, frequent); van den Ende-Gupta syndrome (OMIM:600920, 2/2)
- SCUBE3: short stature, facial dysmorphism, and skeletal anomalies with or without cardiac anomalies 2 (OMIM:619184, 14/14)
- SEC24D: Cole-Carpenter syndrome 2 (OMIM:616294)
- SEC31A: neurodevelopmental disorder with spastic quadriplegia, optic atrophy, seizures, and structural brain anomalies (OMIM:618651, 2/2)
- SEC61A1: hyperuricemic nephropathy, familial juvenile type 4 (OMIM:617056, 1/6)
- SERPINH1: osteogenesis imperfecta type 10 (OMIM:613848, 1/1)
- SETD5: Distal deletion 3p syndrome (ORPHA:1620, occasional)
- SIN3A: chromosome 15q24 deletion syndrome (OMIM:613406, 1/11)
- SLC25A24: Fontaine progeroid syndrome (OMIM:612289, 4/4)
- SLC45A1: intellectual developmental disorder with neuropsychiatric features (OMIM:617532)
- SMARCA2: intellectual disability-sparse hair-brachydactyly syndrome (OMIM:601358, 3/3); Nicolaides-Baraitser syndrome (ORPHA:3051, very frequent)
- SMARCAL1: Schimke immuno-osseous dysplasia (OMIM:242900, 1/1)
- SMC1A: developmental and epileptic encephalopathy, 85, with or without midline brain defects (OMIM:301044, 1/1)
- SMC5: Atelis syndrome 2 (OMIM:620185, 1/4)
- SOS1 (SOS Ras/Rac guanine nucleotide exchange factor 1): Noonan syndrome (ORPHA:648, very frequent)
- SOS2: Noonan syndrome (ORPHA:648, very frequent)
- SOX6: Tolchin-Le Caignec syndrome (OMIM:618971, 1/19)
- SPOP: Nabais Sa-de Vries Syndrome, Type 2 (OMIM:618829, 1/5)
- SPOUT1: neurodevelopmental disorder with poor growth, seizures, and brain abnormalities (OMIM:621154, 1/1)
- SPRED1: Legius syndrome (OMIM:611431)
- SPRED2: Noonan syndrome 14 (OMIM:619745, 2/4); Noonan syndrome (ORPHA:648, very frequent)
- SPRTN: progeroid features-hepatocellular carcinoma predisposition syndrome (OMIM:616200, 3/3)
- SRCAP: Floating-Harbor syndrome (ORPHA:2044, frequent); Floating-Harbor syndrome (OMIM:136140, 11/12)
- STAG2: Mullegama-Klein-Martinez syndrome (OMIM:301022)
- SUPT7L: FISCHER-ZIRNSAK PROGEROID SYNDROME (OMIM:621130, 1/1)
- SYNGAP1: SYNGAP1-related developmental and epileptic encephalopathy (ORPHA:544254, occasional)
- TALDO1: transaldolase deficiency (OMIM:606003)
- TAOK1: developmental delay with or without intellectual impairment or behavioral abnormalities (OMIM:619575, 1/8)
- TBX2: vertebral anomalies and variable endocrine and T-cell dysfunction (OMIM:618223, 2/4)
- TMEM94: intellectual developmental disorder with cardiac defects and dysmorphic facies (OMIM:618316, 10/10)
- TNNI2: distal arthrogryposis type 2B1 (OMIM:601680)
- TNNT3: arthrogryposis, distal, type 2B2 (OMIM:618435, very rare)
- TNRC6B: global developmental delay with speech and behavioral abnormalities (OMIM:619243, 3/17)
- TOMM7: Garg-Mishra progeroid syndrome (OMIM:620601, 1/1)
- TRIM37: mulibrey nanism (OMIM:253250, 41/42)
- TRIP13 (thyroid hormone receptor interactor 13): Mosaic variegated aneuploidy syndrome (ORPHA:1052, frequent)
- TRMT5: combined oxidative phosphorylation defect type 26 (OMIM:616539, 1/2)
- TRPS1: Trichorhinophalangeal syndrome type 1 (ORPHA:77258, very frequent)
- UGGT1: Congenital disorder of glycosylation, type IICC (OMIM:621381, 2/2)
- UNC80: hypotonia, infantile, with psychomotor retardation and characteristic facies 2 (OMIM:616801)
- WDR83OS: neurodevelopmental disorder with variable familial hypercholanemia (OMIM:621016, 2/14)
- XRCC4: short stature, microcephaly, and endocrine dysfunction (OMIM:616541)
- YWHAZ: Popov-Chang syndrome (OMIM:618428, 2/2)
- ZMYM2: neurodevelopmental-craniofacial syndrome with variable renal and cardiac abnormalities (OMIM:619522, 1/19)
- ZNF148: global developmental delay, absent or hypoplastic corpus callosum, and dysmorphic facies (OMIM:617260, 2/4)
- ZNF699: DEGCAGS syndrome (OMIM:619488, 1/13)

Genes in whose patients this phenotype was looked for and not seen (4):
- MAP2K1 : cardiofaciocutaneous syndrome 1 (OMIM:115150, 0/1)
- MAP2K2 (mitogen-activated protein kinase kinase 2): cardiofaciocutaneous syndrome 1 (OMIM:115150, 0/1)
- KRAS : cardiofaciocutaneous syndrome 1 (OMIM:115150, 0/1)
- BRAF : cardiofaciocutaneous syndrome 1 (OMIM:115150, 0/1)

Phenotype: Triangular face
Facial contour, as viewed from the front, triangular in shape, with breadth at the temples and tapering to a narrow chin.
Identifier: HP:0000325
Synonyms: Face with broad temples and narrow chin; Inverted triangular face; Triangular facial shape; Triangular facies
Parent terms: is a Abnormal facial shape
